Phenotype: increased susceptibility to type III hypersensitivity reaction
Species: Rattus norvegicus
Database: Rat Genome Database, Mammalian Phenotype annotations
Description: greater likelihood of developing tissue injury mediated by immune complexes; generally involves immune complexes formed in the blood via antibodies encountering circulating antigen; Ag-Ab complexes then deposit in tissues (especially blood vessels and glomeruli), induce complement activation, and result in tissue injury
Identifier: MP:0005615
Synonyms: decreased resistance to immune complex mediated hypersensitivity; decreased resistance to type III hypersensitivity reaction; increased susceptibility to immune complex mediated hypersensitivity
Parent terms: is a abnormal type III hypersensitivity reaction; is a increased acute inflammation

Genes whose perturbation gives this phenotype (1):
- Cd59b (CD59b molecule): PMID:28212662
